Organism: Homo sapiens
Source: Rat Genome Database disease ontology annotations
Evidence codes: IAGP association of genotype and phenotype

Genes annotated directly (1):
- KICS2 (KICSTOR subunit 2): IAGP from ClinVar; IAGP from OMIM

Disease: autosomal recessive intellectual developmental disorder 83
An autosomal recessive intellectual developmental disorder characterized by global developmental delay with mildly delayed walking (by a few years), mild to moderate intellectual disability, and poor or absent speech that has material basis in homozygous or compound heterozygous mutation in the KICS2 gene on chromosome 12q14.
Identifier: DOID:0061114
Synonyms: MRT83
Parent terms: is a autosomal recessive intellectual developmental disorder
